Organism: Homo sapiens
Source: Enrichr library GO Biological Process 2026
Set type: genes annotated to a Gene Ontology biological process
Resource: http://www.geneontology.org/

Genes (49):
- ADIPOQ (adiponectin, C1Q and collagen domain containing)
- AGT (angiotensinogen)
- CD300A (CD300a molecule)
- CDK12 (cyclin dependent kinase 12)
- CDK5RAP3 (CDK5 regulatory subunit associated protein 3)
- CRIPTO (cripto, EGF-CFC family member)
- DEFB114 (defensin beta 114)
- DIRAS1 (DIRAS family GTPase 1)
- DIRAS2 (DIRAS family GTPase 2)
- DUSP7 (dual specificity phosphatase 7)
- ELANE (elastase, neutrophil expressed)
- ERBB2 (erb-b2 receptor tyrosine kinase 2)
- EZH2 (enhancer of zeste 2 polycomb repressive complex 2 subunit)
- FGF1 (fibroblast growth factor 1)
- FGF16 (fibroblast growth factor 16)
- FGF18 (fibroblast growth factor 18)
- FGF2 (fibroblast growth factor 2)
- FGFR1 (fibroblast growth factor receptor 1)
- FLT1 (fms related receptor tyrosine kinase 1)
- FLT3 (fms related receptor tyrosine kinase 3)
- HGS (hepatocyte growth factor-regulated tyrosine kinase substrate)
- IRAK1 (interleukin 1 receptor associated kinase 1)
- IRAK2 (interleukin 1 receptor associated kinase 2)
- IRAK4 (interleukin 1 receptor associated kinase 4)
- KSR1 (kinase suppressor of ras 1)
- LYN (LYN proto-oncogene, Src family tyrosine kinase)
- MST1R (macrophage stimulating 1 receptor)
- MYD88 (MYD88 innate immune signal transduction adaptor)
- NEK10 (NIMA related kinase 10)
- PAQR3 (progestin and adipoQ receptor family member 3)
- PDCD10 (programmed cell death 10)
- PDGFB (platelet derived growth factor subunit B)
- PDGFRB (platelet derived growth factor receptor beta)
- PIK3CG (phosphatidylinositol-4,5-bisphosphate 3-kinase catalytic subunit gamma)
- PIK3R5 (phosphoinositide-3-kinase regulatory subunit 5)
- PIK3R6 (phosphoinositide-3-kinase regulatory subunit 6)
- PTPN1 (protein tyrosine phosphatase non-receptor type 1)
- PTPRJ (protein tyrosine phosphatase receptor type J)
- RASGRP1 (RAS guanyl releasing protein 1)
- RGS14 (regulator of G protein signaling 14)
- S100A12 (S100 calcium binding protein A12)
- SNF8 (SNF8 subunit of ESCRT-II)
- STK38 (serine/threonine kinase 38)
- TENM1 (teneurin transmembrane protein 1)
- TPD52L1 (TPD52 like 1)
- TRIB1 (tribbles pseudokinase 1)
- TRIB2 (tribbles pseudokinase 2)
- TRIB3 (tribbles pseudokinase 3)
- TSG101 (tumor susceptibility 101)

Gene list: Regulation of MAP Kinase Activity (GO:0043405)
